# alpha-1,6-mannosylglycoprotein 6-beta-N-acetylglucosaminyltransferase activity

Organism: Gallus gallus
Source: Gene Ontology annotations
Aspect: molecular function
Evidence codes: IBA biological aspect of ancestor; IEA electronic annotation

Catalysis of the reaction: UDP-N-acetyl-D-glucosamine + N-acetyl-beta-D-glucosaminyl-1,2-alpha-D-mannosyl-1,3(6)-(N-acetyl-beta-D-glucosaminyl-1,2-alpha-D-mannosyl,1,6(3))-beta-D-mannosyl-1,4-N-acetyl-beta-D-glucosaminyl-R = UDP + N-acetyl-beta-D-glucosaminyl-1,2-(N-acetyl-beta-D-glucosaminyl-1,6)-1,2-alpha-D-mannosyl-1,3(6)-(N-acetyl-beta-D-glucosaminyl-1,2-alpha-D-mannosyl-1,6(3))-beta-D-mannosyl-1,4-N-acetyl-beta-D-glucosaminyl-R. Only branched mannose glycopeptides with non-reducing N-acetylglucosamine terminal residues act as acceptors.

Genes annotated directly (2):
- MGAT5 (alpha-1,6-mannosylglycoprotein 6-beta-N-acetylglucosaminyltransferase): enables, IEA; IBA
- MGAT5B (alpha-1,6-mannosylglycoprotein 6-beta-N-acetylglucosaminyltransferase B): enables, IEA; IBA

Identifier: GO:0030144
Synonyms: alpha-1,3(6)-mannosylglycoprotein beta-1,6-N-acetylglucosaminyltransferase activity; alpha-1,6-mannosyl-glycoprotein 6-beta-N-acetylglucosaminyltransferase activity
Parent terms: is a acetylglucosaminyltransferase activity; is a catalytic activity, acting on a glycoprotein
